TG(18:3(9Z,12Z,15Z)/o-18:0/18:4(6Z,9Z,12Z,15Z))
Homo sapiens, Harmonizome dataset HMDB Metabolites of Enzymes

Link: http://www.hmdb.ca/metabolites/HMDB55352
Set type: metabolite
Association: protein-metabolite associations by manual literature curation
Measurement: association by literature curation

Genes (34):
- APOA1 (apolipoprotein A1)
- APOA4 (apolipoprotein A4)
- APOA5 (apolipoprotein A5)
- APOB (apolipoprotein B)
- APOC3 (apolipoprotein C3)
- APOE (apolipoprotein E)
- CD36 (CD36 molecule (CD36 blood group))
- CEL (carboxyl ester lipase)
- CES1 (carboxylesterase 1)
- CETP (cholesteryl ester transfer protein)
- CPT1A (carnitine palmitoyltransferase 1A)
- CPT1B (carnitine palmitoyltransferase 1B)
- CPT2 (carnitine palmitoyltransferase 2)
- DGAT1 (diacylglycerol O-acyltransferase 1)
- DGAT2 (diacylglycerol O-acyltransferase 2)
- LIPA (lipase A, lysosomal acid type)
- LIPC (lipase C, hepatic type)
- LIPE (lipase E, hormone sensitive type)
- LIPF (lipase F, gastric type)
- LIPG (lipase G, endothelial type)
- LPL (lipoprotein lipase)
- MGLL (monoglyceride lipase)
- MOGAT1 (monoacylglycerol O-acyltransferase 1)
- MOGAT2 (monoacylglycerol O-acyltransferase 2)
- MOGAT3 (monoacylglycerol O-acyltransferase 3)
- MTTP (microsomal triglyceride transfer protein)
- P4HB (prolyl 4-hydroxylase subunit beta)
- PLB1 (phospholipase B1)
- PNLIP (pancreatic lipase)
- PNLIPRP1 (pancreatic lipase related protein 1)
- PNLIPRP2 (pancreatic lipase related protein 2 (gene/pseudogene))
- PNPLA3 (patatin like domain 3, 1-acylglycerol-3-phosphate O-acyltransferase)
- PNPLA4 (patatin like domain 4, phospholipase and triacylglycerol lipase)
- SLC27A1 (solute carrier family 27 member 1)
